Organism: Homo sapiens
Source: miEAA, miRWalk GO mature

microRNAs (54):
- hsa-miR-1-3p
- hsa-miR-103a-3p
- hsa-miR-107
- hsa-miR-10b-5p
- hsa-miR-122-5p
- hsa-miR-124-3p
- hsa-miR-125a-5p
- hsa-miR-125b-5p
- hsa-miR-1260b
- hsa-miR-128-3p
- hsa-miR-130a-3p
- hsa-miR-130b-3p
- hsa-miR-135b-5p
- hsa-miR-137-3p
- hsa-miR-138-5p
- hsa-miR-140-5p
- hsa-miR-145-5p
- hsa-miR-148b-3p
- hsa-miR-155-5p
- hsa-miR-15a-5p
- hsa-miR-15b-5p
- hsa-miR-16-5p
- hsa-miR-17-5p
- hsa-miR-192-5p
- hsa-miR-193b-3p
- hsa-miR-196a-5p
- hsa-miR-20b-5p
- hsa-miR-21-5p
- hsa-miR-215-5p
- hsa-miR-221-3p
- hsa-miR-222-3p
- hsa-miR-24-3p
- hsa-miR-25-3p
- hsa-miR-26b-5p
- hsa-miR-27b-3p
- hsa-miR-29a-3p
- hsa-miR-29b-3p
- hsa-miR-30b-5p
- hsa-miR-320a-3p
- hsa-miR-331-3p
- hsa-miR-335-5p
- hsa-miR-34a-5p
- hsa-miR-3619-5p
- hsa-miR-375-3p
- hsa-miR-409-3p
- hsa-miR-484
- hsa-miR-542-3p
- hsa-miR-625-5p
- hsa-miR-744-5p
- hsa-miR-92a-3p
- hsa-miR-93-5p
- hsa-miR-98-5p
- hsa-miR-99a-5p
- hsa-miR-99b-5p

microRNA set: GO0048662 negative regulation of smooth muscle cell proliferation
